Compound: ML192 Analog
Species: Homo sapiens
Database: Probes & Drugs

Targets (11):
- ALDH1A1 (aldehyde dehydrogenase 1 family member A1): biochemical pActivity 4.9
- CNR1 (cannabinoid receptor 1): biochemical pActivity 5.5
- FFP: biochemical pActivity 4.3
- GPR55 (G protein-coupled receptor 55): biochemical pActivity 6.28; cellular pActivity 6.37
- KMT2A (lysine methyltransferase 2A): biochemical pActivity 5.6
- LMNA (lamin A/C): biochemical pActivity 5.3
- MAPK1 (mitogen-activated protein kinase 1): biochemical pActivity 4.5
- MAPT (microtubule associated protein tau): biochemical pActivity 4.75
- MEN1 (menin 1): biochemical pActivity 5.6
- NPSR1 (neuropeptide S receptor 1): biochemical pActivity 5.0
- RORC (RAR related orphan receptor C): biochemical pActivity 4.7
